Organism: Homo sapiens
Source: Harmonizome dataset NURSA Protein-Protein Interactions
Set type: interacting protein
Association: protein-protein associations by co-occurrence of proteins in complexes recovered using IP-MS
Measurement: protein complex by immuno-precipitation followed by mass spectrometry

Genes (1):
- RPL23 (ribosomal protein L23)

Gene set: RPL27A
ribosomal protein L27a. Ribosomes, the organelles that catalyze protein synthesis, consist of a small 40S subunit and a large 60S subunit. Together these subunits are composed of 4 RNA species and approximately 80 structurally distinct proteins. This gene encodes a ribosomal protein that is a component of the 60S subunit. The protein belongs to the L15P family of ribosomal proteins. It is located in the cytoplasm. Variable expression of this gene in colorectal cancers compared to adjacent normal tissues has been observed, although no correlation between the level of expression and the severity of the disease has been found. As is typical for genes encoding ribosomal proteins, multiple processed pseudogenes derived from this gene are dispersed through the genome. [provided by RefSeq, Jul 2008] (NCBI Entrez Gene Database, 6157)
Link: http://www.ncbi.nlm.nih.gov/gene/6157
